Organism: Homo sapiens
Source: MSigDB 2026.2.Hs, Human Phenotype Ontology

Members (7):
- ADORA2A (adenosine A2a receptor)
- CACNA1H (calcium voltage-gated channel subunit alpha1 H)
- GABRA1 (gamma-aminobutyric acid type A receptor subunit alpha1)
- GABRB3 (gamma-aminobutyric acid type A receptor subunit beta3)
- GABRG2 (gamma-aminobutyric acid type A receptor subunit gamma2)
- JRK (Jrk helix-turn-helix protein)
- POMGNT1 (protein O-linked mannose N-acetylglucosaminyltransferase 1 (beta 1,2-))

Set: HP_UNCONTROLLED_EYE_MOVEMENTS
Uncontrolled eye movements
Exact source: HP:0007738
